Organism: Rattus norvegicus
Source: miEAA, miRWalk Pathways mature

microRNAs (8):
- rno-miR-290
- rno-miR-133b-3p
- rno-miR-29a-3p
- rno-miR-214-3p
- rno-miR-23b-3p
- rno-miR-378a-3p
- rno-miR-146a-5p
- rno-miR-320-3p

microRNA set: rno04520 Adherens junction
